AGAP11 (Homo sapiens): relations recorded in curated interaction databases

AGAP11 interacts with HSPB2 (IntAct/BioGRID) [PMID 26465331]; NEK4 (IntAct) [PMID 25798074]; PRKD2 (BioGRID) [PMID 30652415]; SHMT2 (BioGRID) [PMID 22658674].